HINFP (histone H4 transcription factor)
Homo sapiens, ChEA3 tissue library, breast

Content: genes co-expressed with the factor in samples of this tissue

Co-expressed genes (300):
CA5A ZNF383 CYSLTR1 MORN3 CFAP54 SLC26A8 MTO1 SAG SLC35E3 RPS6KA5 ZNF506 RP11-111M22.2 ZNF793 ZNF850 ZNF554 ZNF674 ZNF891 SLC4A5 ZNF665 UNC13C CHST12 LRRC57 C2orf81 ZNF713 RP11-169L17.3
AP4S1 ZKSCAN3 TRMT9B RNF125 DRAXIN METTL2B ZNF556 IDO2 AC156455.2 PPP5D1P C2orf92 OLA1P3 MCF2L2 ASPA TOGARAM2 RP11-586D19.1 PLCXD1 RAD51D C5AR2 NANOG TMEM116 RP11-307A17.2 HELB MPLKIP CLNK
GALR1 TMEM236 PAAF1 OR7D2 CSPG4P12 HYKK KIR3DX1 NKAP WDR31 TCF23 TNFRSF9 IZUMO1 RP11-10O17.1 SNX29P2 CYB5R5 GABPB2 ACOT11 GTF2IRD2 FBXO48 TMEM192 SCAI GTF2IP7 SLC27A5 CYP3A5 ZNF829
PSPN KLRD1 ABRAXAS1 GEMIN6 NMNAT1 ZNF844 ZNF445 WHAMM ALG11 ZNF766 RP11-308D16.2 CCDC30 ZNF283 ZBTB8B RILPL2 RP11-455G16.1 ACBD7 SMIM31 RASEF ZNF549 CRYBB2P1 DNAL1 SLC7A14 ZNF716 DAPK2
ZNF70 ZDHHC24 RP11-2I17.1 CCR4 NOS1 OPA3 CHST6 ZNF8 EFCAB11 RP11-74M13.4 CCDC125 CHRNA7 MEIOC HAP1 C4orf36 ZNF347 ZNF154 ORAI2 SCAND2P YIPF4 ZBTB25 ASB3 CFAP69 XPNPEP3 CNR2
TCEANC2 KCTD19 ADAM3A DRC8 AC017081.1 AC017081.3 ZNF568 MOGAT3 C2CD3 CFAP221 RP5-1000K24.2 WTIP GPR82 ZNF765 ATXN3 AICDA DPY19L2P2 SHISA9 ZNF430 NPFFR1 HEMK1 MTRFR LRTOMT FGF13 ASB18
DHODH CROCCP3 CRX TMEM212 NIBAN3 CCDC38 ZNF562 SPRYD4 LCTL DCDC1 SULT1B1 PCDHB1 CACNB4 CACNG8 AC025335.1 CRPPA ABHD18 C17orf75 ATP1A4 KIF6 WDPCP TSLIG3C ZNF774 CCNB3P1 ZNF225
BNIP3P28 SLFN12L LRRC2 SCN3B AGO3 CNKSR3 THAP6 DACT3 CA5B ZNF483 UQCRHL ZNF345 ZNF440 ZNF519 FBXL18 ABHD1 MAPKAPK5 LRRTM4 NQO2 GSG1 TMEM266 CCDC122 INO80C NPAP1 KPNA5
DUSP28 MS4A10 IGHVII-30-43 SEC14L6 ZNF677 ONECUT3 SLC16A10 SCLY RAB42 ZNF385C MYLK3 SLC25A16 LINC02210 AL023806.1 CTD-2521M24.4 C4BPB MED9 INTU TYW5 ZNF670-ZNF695 ZNF726 EYS SLC24A4 MIR9-1HG ZNF583
PKD1L2 TFAP4 NME6 PIGP TVP23C CTD-3088G3.8 TCAF2 KCNA7 ZBTB8A PCDHA4 MSS51 LRMDA GADL1 CTCFL CATSPERG HSD17B2 ATP6AP1L TRIM73 CYP17A1 ZNF566 ATP10B ODF2L GPALPP1 DDX25 RP11-124D2.7
ATCAY NPAP1P3 RILPL1 CDH8 ANXA13 ZNF490 ZFP14 NOPCHAP1 MRLN ZNF321P CASP16P SFI1 CLN5 NPHP1 ST3GAL2 LYRM4 PNLIPRP1 TSPAN10 CDKL5 RP11-339B9.1 STARD8 SMG1P7 CYB5R4 ATP6V0A2 ZNF396
ASTN2 MORC4 FRRS1L UNC80 CCDC27 FBXL2 CFAP92 LRP2BP STK33 HYAL4 FAM221A PATE4 RP11-252A24.2 SMAD2 EFHC1 PEAK1 CCDC127 TSLIG1 AP006285.1 AP006285.2 RP11-153M7.3 LRIG2 RP1-296G17.3 MMS22L TMPRSS12
